GO term: histamine secretion by mast cell
Species: Gallus gallus
Database: Gene Ontology annotations
Description: The regulated release of histamine by a mast cell or group of mast cells.
Identifier: GO:0002553
Parent terms: is a histamine secretion involved in inflammatory response; is a establishment of localization in cell; is a exocytic process; part of mast cell degranulation
Aspect: biological process
Evidence codes: IEA electronic annotation

Genes annotated directly (1):
- SLC18A2 (solute carrier family 18 member A2): involved in, IEA
